posterior ectoderm anlage
Drosophila melanogaster, Alliance of Genome Resources curated wild-type expression

Anlage that develops into the posterior ectoderm. It is found posterior to the dorsal, lateral and ventral regions of the ectoderm anlage and anterior to the posterior endoderm anlage at the cellular blastoderm stage, prior to gastrulation (Stathopoulos and Newcomb, 2020).

Identifier: FBbt:01000122
Parent terms: is a developing embryonic structure; is a anlage; part of ectoderm anlage

Genes expressed here (107):
- DNaseII (Deoxyribonuclease II): (embryonic stage 6, RNA in situ); (embryonic stage 5, RNA in situ); 1 more
- Nek2 (Nek2): (embryonic stage 6, RNA in situ); (embryonic stage 4, RNA in situ); 1 more
- zen2 (zerknullt-related): (embryonic stage 6, RNA in situ); (embryonic stage 4, RNA in situ); 1 more
- MsrA (Methionine sulfoxide reductase A): (embryonic stage 6, RNA in situ); (embryonic stage 4, RNA in situ); 1 more
- mas (masquerade): (embryonic stage 5, RNA in situ); (embryonic stage 4, RNA in situ); 1 more
- bowl (brother of odd with entrails limited): (embryonic stage 6, RNA in situ); (embryonic stage 5, RNA in situ); 1 more
- ImpE2 (Ecdysone-inducible gene E2): (embryonic stage 5, RNA in situ); (embryonic stage 4, RNA in situ); 1 more
- TfIIFalpha (Transcription factor IIFalpha): (embryonic stage 5, RNA in situ); (embryonic stage 4, RNA in situ); 1 more
- rib (ribbon): (embryonic stage 4, RNA in situ); (embryonic stage 6, RNA in situ); 1 more
- Kr (Kruppel): (embryonic stage 5, RNA in situ); (embryonic stage 4, RNA in situ); 1 more
- lab (labial): (embryonic stage 5, RNA in situ); (embryonic stage 4, RNA in situ); 1 more
- Pdp1 (PAR-domain protein 1): (embryonic stage 6, RNA in situ); (embryonic stage 4, RNA in situ); 1 more
- MESR3 (Misexpression suppressor of ras 3): (embryonic stage 5, RNA in situ); (embryonic stage 4, RNA in situ); 1 more
- Mhcl (Myosin heavy chain-like): (embryonic stage 6, RNA in situ); (embryonic stage 4, RNA in situ); 1 more
- RhoGEF3 (Rho guanine nucleotide exchange factor 3): (embryonic stage 6, RNA in situ); (embryonic stage 5, RNA in situ); 1 more
- bun (bunched): (embryonic stage 4, RNA in situ); (embryonic stage 6, RNA in situ); 1 more
- sala (spalt-adjacent): (embryonic stage 6, RNA in situ); (embryonic stage 5, RNA in situ); 1 more
- CG31038 (uncharacterized protein): (embryonic stage 5, RNA in situ); (embryonic stage 6, RNA in situ); 1 more
- Tsp (Thrombospondin): (embryonic stage 5, RNA in situ); (embryonic stage 4, RNA in situ); 1 more
- sim (single-minded): (embryonic stage 4, RNA in situ); (embryonic stage 5, RNA in situ); 1 more
- Pino (Pinocchio): (embryonic stage 5, RNA in situ); (embryonic stage 6, RNA in situ); 1 more
- zen (zerknullt): (embryonic stage 6, RNA in situ); (embryonic stage 5, RNA in situ); 1 more
- scw (screw): (embryonic stage 5, RNA in situ); (embryonic stage 4, RNA in situ); 1 more
- Cpr78Cb (Cuticular protein 78Cb): (embryonic stage 5, RNA in situ); (embryonic stage 4, RNA in situ); 1 more
- CG10365 (uncharacterized protein): (embryonic stage 4, RNA in situ); (embryonic stage 6, RNA in situ); 1 more
- yin (yin): (embryonic stage 4, RNA in situ); (embryonic stage 6, RNA in situ); 1 more
- CG9215 (uncharacterized protein): (embryonic stage 4, RNA in situ); (embryonic stage 6, RNA in situ); 1 more
- LanA (Laminin A): (embryonic stage 5, RNA in situ); (embryonic stage 6, RNA in situ); 1 more
- Myo31DF (Myosin 31DF): (embryonic stage 6, RNA in situ); (embryonic stage 4, RNA in situ); 1 more
- Pepck2 (Phosphoenolpyruvate carboxykinase 2): (embryonic stage 4, RNA in situ); (embryonic stage 5, RNA in situ); 1 more
- emc (extra macrochaetae): (embryonic stage 6, RNA in situ); (embryonic stage 5, RNA in situ); 1 more
- ND-15 (NADH dehydrogenase (ubiquinone) 15 kDa subunit): (embryonic stage 5, RNA in situ); (embryonic stage 4, RNA in situ); 1 more
- btsz (bitesize): (embryonic stage 6, RNA in situ); (embryonic stage 4, RNA in situ); 1 more
- Egfrap (EGFR adaptor protein): (embryonic stage 4, RNA in situ); (embryonic stage 5, RNA in situ); 1 more
- Aatf (Apoptosis antagonizing transcription factor): (embryonic stage 4, RNA in situ); (embryonic stage 5, RNA in situ); 1 more
- CG1146 (uncharacterized protein): (embryonic stage 4, RNA in situ); (embryonic stage 6, RNA in situ); 1 more
- egr (eiger): (embryonic stage 4, RNA in situ); (embryonic stage 6, RNA in situ); 1 more
- Lmx1a (LIM homeobox transcription factor 1 alpha): (embryonic stage 5, RNA in situ); (embryonic stage 4, RNA in situ); 1 more
- Ttd14 (TRPL translocation defect 14): (embryonic stage 4, RNA in situ); (embryonic stage 5, RNA in situ); 1 more
- CG34155 (uncharacterized protein): (embryonic stage 5, RNA in situ); (embryonic stage 6, RNA in situ); 1 more
- wal (walrus): (embryonic stage 6, RNA in situ); (embryonic stage 5, RNA in situ); 1 more
- CG8066 (uncharacterized protein): (embryonic stage 6, RNA in situ); (embryonic stage 4, RNA in situ); 1 more
- apt (apontic): (embryonic stage 6, RNA in situ); (embryonic stage 4, RNA in situ); 1 more
- noc (no ocelli): (embryonic stage 6, RNA in situ); (embryonic stage 5, RNA in situ); 1 more
- CG5888 (uncharacterized protein): (embryonic stage 5, RNA in situ); (embryonic stage 6, RNA in situ); 1 more
- clu (clueless): (embryonic stage 6, RNA in situ); (embryonic stage 4, RNA in situ); 1 more
- CG31909 (uncharacterized protein): (embryonic stage 5, RNA in situ); (embryonic stage 4, RNA in situ); 1 more
- Myc (Myc): (embryonic stage 4, RNA in situ); (embryonic stage 6, RNA in situ); 1 more
- Mes2 (Mesoderm-expressed 2): (embryonic stage 5, RNA in situ); (embryonic stage 6, RNA in situ); 1 more
- veil (veil): (embryonic stage 6, RNA in situ); (embryonic stage 5, RNA in situ); 1 more
- srp (serpent): (embryonic stage 6, RNA in situ); (embryonic stage 5, RNA in situ); 1 more
- CG43800 (uncharacterized protein): (embryonic stage 5, RNA in situ); (embryonic stage 6, RNA in situ); 1 more
- Prx6c (Peroxiredoxin 6c): (embryonic stage 5, RNA in situ); (embryonic stage 4, RNA in situ); 1 more
- ps (pasilla): (embryonic stage 6, RNA in situ); (embryonic stage 5, RNA in situ); 1 more
- smal (smoke alarm): (embryonic stage 6, RNA in situ); (embryonic stage 5, RNA in situ); 1 more
- phu (phurba tashi): (embryonic stage 4, RNA in situ); (embryonic stage 5, RNA in situ); 1 more
- Thor (thor): (embryonic stage 6, RNA in situ); (embryonic stage 4, RNA in situ); 1 more
- bbg (big bang): (embryonic stage 4, RNA in situ); (embryonic stage 5, RNA in situ); 1 more
- exex (extra-extra): (embryonic stage 5, RNA in situ); (embryonic stage 6, RNA in situ); 1 more
- hkb (huckebein): (embryonic stage 5, RNA in situ); (embryonic stage 4, RNA in situ); 1 more
- nAChRalpha2 (nicotinic Acetylcholine Receptor alpha2): (embryonic stage 6, RNA in situ); (embryonic stage 5, RNA in situ); 1 more
- CG9986 (uncharacterized protein): (embryonic stage 6, RNA in situ); (embryonic stage 5, RNA in situ); 1 more
- Hel89B (Helicase 89B): (embryonic stage 4, RNA in situ); (embryonic stage 6, RNA in situ); 1 more
- aay (astray): (embryonic stage 6, RNA in situ); (embryonic stage 4, RNA in situ); 1 more
- Patj (patj): (embryonic stage 6, RNA in situ); (embryonic stage 4, RNA in situ); 1 more
- tll (tailless): (embryonic stage 5, RNA in situ); (embryonic stage 6, RNA in situ); 1 more
- DAT (Dopamine transporter): (embryonic stage 4, RNA in situ); (embryonic stage 6, RNA in situ); 1 more
- CG31431 (uncharacterized protein): (embryonic stage 4, RNA in situ); (embryonic stage 5, RNA in situ); 1 more
- CG16815 (uncharacterized protein): (embryonic stage 6, RNA in situ); (embryonic stage 4, RNA in situ); 1 more
- zfh2 (Zn finger homeodomain 2): (embryonic stage 4, RNA in situ); (embryonic stage 6, RNA in situ); 1 more
- Sema5c (Semaphorin 5c): (embryonic stage 6, RNA in situ); (embryonic stage 5, RNA in situ); 1 more
- NK7.1 (NK7.1): (embryonic stage 4, RNA in situ); (embryonic stage 6, RNA in situ); 1 more
- whd (withered): (embryonic stage 4, RNA in situ); (embryonic stage 5, RNA in situ); 1 more
- CCT5 (Chaperonin containing TCP1 subunit 5): (embryonic stage 4, RNA in situ); (embryonic stage 6, RNA in situ); 1 more
- NimC4 (Nimrod C4): (embryonic stage 4, RNA in situ); (embryonic stage 6, RNA in situ); 1 more
- alpha-Est1 (alpha-Esterase-1): (embryonic stage 4, RNA in situ); (embryonic stage 5, RNA in situ); 1 more
- CG6051 (uncharacterized protein): (embryonic stage 5, RNA in situ); (embryonic stage 6, RNA in situ); 1 more
- CG12420 (uncharacterized protein): (embryonic stage 6, RNA in situ); (embryonic stage 5, RNA in situ); 1 more
- Septin5 (Septin 5): (embryonic stage 4, RNA in situ); (embryonic stage 6, RNA in situ); 1 more
- Trm7-32 (tRNA methyltransferase 7-32): (embryonic stage 5, RNA in situ); (embryonic stage 6, RNA in situ); 1 more
- Mkp3 (Mitogen-activated protein kinase phosphatase 3): (embryonic stage 5, RNA in situ); (embryonic stage 6, RNA in situ); 1 more
- croc (crocodile): (embryonic stage 4, RNA in situ); (embryonic stage 5, RNA in situ); 1 more
- Diap1 (Death-associated inhibitor of apoptosis 1): (embryonic stage 6, RNA in situ); (embryonic stage 5, RNA in situ); 1 more
- Lapsyn (Leucine-rich repeat activity-regulated protein at synapses): (embryonic stage 6, RNA in situ); (embryonic stage 5, RNA in situ); 1 more
- Ip6k (Inositol hexakisphosphate kinase): (embryonic stage 5, RNA in situ); (embryonic stage 4, RNA in situ); 1 more
- MFS14 (Major Facilitator Superfamily Transporter 14): (embryonic stage 6, RNA in situ); (embryonic stage 4, RNA in situ); 1 more
- fkh (fork head): (embryonic stage 4, RNA in situ); (embryonic stage 6, RNA in situ); 1 more
- Slimp (Seryl-tRNA synthetase-like insect mitochondrial protein): (embryonic stage 5, RNA in situ); (embryonic stage 6, RNA in situ); 1 more
- disco (disconnected): (embryonic stage 6, RNA in situ); (embryonic stage 5, RNA in situ); 1 more
- Pepck1 (Phosphoenolpyruvate carboxykinase 1): (embryonic stage 5, RNA in situ); (embryonic stage 6, RNA in situ); 1 more
- Ndae1 (Na[+]-driven anion exchanger 1): (embryonic stage 4, RNA in situ); (embryonic stage 6, RNA in situ); 1 more
- cad (caudal): (embryonic stage 5, RNA in situ); (embryonic stage 4, RNA in situ); 1 more
- Mcm2 (Minichromosome maintenance 2): (embryonic stage 4, RNA in situ); (embryonic stage 6, RNA in situ); 1 more
- lncRNA:roX1 (long non-coding RNA on the X 1): (embryonic stage 4, RNA in situ); (embryonic stage 5, RNA in situ); 1 more
- kmr (kramer): (embryonic stage 5, RNA in situ); (embryonic stage 4, RNA in situ); 1 more
- peb (pebbled): (embryonic stage 6, RNA in situ); (embryonic stage 5, RNA in situ); 1 more
- Lime (Linking immunity and metabolism): (embryonic stage 5, RNA in situ); (embryonic stage 6, RNA in situ); 1 more
- mnd (minidiscs): (embryonic stage 6, RNA in situ); (embryonic stage 5, RNA in situ); 1 more
- Ptx1 (Ptx1): (embryonic stage 4, RNA in situ); (embryonic stage 5, RNA in situ); 1 more
- bnb (bangles and beads): (embryonic stage 4, RNA in situ); (embryonic stage 5, RNA in situ); 1 more
- for (foraging): (embryonic stage 6, RNA in situ); (embryonic stage 4, RNA in situ); 1 more
- CG5002 (uncharacterized protein): (embryonic stage 6, RNA in situ); (embryonic stage 4, RNA in situ); 1 more
- Aldh (Aldehyde dehydrogenase): (embryonic stage 5, RNA in situ); (embryonic stage 6, RNA in situ); 1 more
- Nplp2 (Neuropeptide-like precursor 2): (embryonic stage 5, RNA in situ); (embryonic stage 4, RNA in situ); 1 more
- sprt (sprite): (embryonic stage 6, RNA in situ); (embryonic stage 5, RNA in situ); 1 more
- CG1103 (uncharacterized protein): (embryonic stage 5, RNA in situ); (embryonic stage 6, RNA in situ); 1 more
- CG32982 (uncharacterized protein): (embryonic stage 5, RNA in situ); (embryonic stage 4, RNA in situ); 1 more
